Organism: Homo sapiens
Source: miEAA, Cellular miRNAome Highly expressed mature

microRNAs (12):
hsa-let-7a-5p hsa-let-7f-5p hsa-let-7i-5p hsa-miR-100-5p hsa-miR-10a-5p hsa-miR-10b-5p hsa-miR-126-3p hsa-miR-126-5p hsa-miR-21-5p hsa-miR-22-3p hsa-miR-30a-5p hsa-miR-92a-3p

microRNA set: Highly expressed in Endothelial cell umbilical vein
